Muscle satellite cell, Muscle
Mus musculus, CellMarker 2.0

Cell Ontology: CL:0000514
Papers: An estrogen-sensitive fibroblast population drives abdominal muscle fibrosis in an inguinal hernia mouse model. JCI insight 2022 (PMID 35439171) | Single-cell analysis of regulatory gene expression in quiescent and activated mouse skeletal muscle satellite cells. Developmental biology 1997 (PMID 9398440) | Muscle-derived CD45-SCA-1+c-kit- progenitor cells give rise to skeletal muscle myotubes in vitro. In vitro cellular & developmental biology. Animal 2003 (PMID 12703978) | Transgenic expression of {alpha}7{beta}1 integrin maintains muscle integrity, increases regenerative capacity, promotes hypertrophy, and reduces cardiomyopathy in dystrophic mice. The American journal of pathology 2005 (PMID 15632017) | Overexpression of inducible 70-kDa heat shock protein in mouse attenuates skeletal muscle damage induced by cryolesioning. American journal of physiology. Cell physiology 2005 (PMID 16291818) | Cyclosporin A modulates cellular localization of MEF2C protein and blocks fiber hypertrophy in the overloaded soleus muscle of mice. Acta neuropathologica 2008 (PMID 18369646) | Further characterisation of the molecular signature of quiescent and activated mouse muscle satellite cells. PloS one 2009 (PMID 19370151) | Brain-derived neurotrophic factor regulates satellite cell differentiation and skeltal muscle regeneration. Molecular biology of the cell 2010 (PMID 20427568)
Tissue: Muscle
Condition: normal

Marker genes (8):
- Integrin alpha-7: experiment (PMID 19370151)
- Neuronal cell adhesion molecule: experiment (PMID 16291818)
- Pax7 (paired box 7): experiment (PMID 19370151, 20427568, 21828091, 22076929, 25218946, 25268108, 25699169, 26484239, 27452406, 27492168, 27826411, 35439171)
- Met (met proto-oncogene, receptor tyrosine kinase): reported as c-Met; experiment (PMID 12703978, 15632017, 18369646)
- Asb5 (ankyrin repeat and SOCs box-containing 5): experiment (PMID 35439171)
- Myf5 (myogenic factor 5): experiment (PMID 35439171)
- Caveolin-1: experiment (PMID 19370151)
- M-cadherin: experiment (PMID 9398440)
